Familial Idiopathic Inflammatory Myopathy
Homo sapiens, Rat Genome Database disease ontology annotations

Identifier: DOID:9003997
Synonyms: idiopathic myopathy
Parent terms: is a myositis
Evidence codes: IAGP association of genotype and phenotype

Genes annotated directly (2):
- CAPN3 (calpain 3): IAGP from ClinVar PMID:25741868
- PTPN22 (protein tyrosine phosphatase non-receptor type 22): susceptibility, IAGP PMID:18821667
